Compounds and their targets, DGIdb
Organism: Homo sapiens

TPC2-A1-N: TPCN2 (activator; GuideToPharmacology)
TPC2-A1-P: TPCN2 (activator; GuideToPharmacology)
SG-005: TPCN2 (inhibitor; GuideToPharmacology)
UM-9: TPCN2 (inhibitor; GuideToPharmacology)
SG-094: TPCN2 (inhibitor; GuideToPharmacology)
MT-8: TPCN2 (inhibitor; GuideToPharmacology)
AGN-2979: TPH1 (TTD)
LX-1031: TPH1 (TTD)
LX1031: TPH1 (TdgClinicalTrial)
TELOTRISTAT ETHYL: TPH1 (inhibitor; ChEMBL, GuideToPharmacology, TTD, TdgClinicalTrial); TPH2 (inhibitor; ChEMBL)
RODATRISTAT ETHYL: TPH1 (inhibitor; ChEMBL, TTD)
LP533401: TPH1 (inhibitor; GuideToPharmacology)
COMPOUND 23A [PMID: 33417443]: TPH1 (inhibitor; GuideToPharmacology)
6-FLUOROTRYPTOPHAN: TPH1 (inhibitor; GuideToPharmacology); TPH2 (inhibitor; GuideToPharmacology)
TPT-004: TPH1 (inhibitor; GuideToPharmacology); TPH2 (inhibitor; GuideToPharmacology)
TELOTRISTAT ETIPRATE: TPH2 (inhibitor; ChEMBL); TPH1 (inhibitor; ChEMBL)
TELOTRISTAT: TPH2 (inhibitor; ChEMBL); TPH1 (inhibitor; ChEMBL)
RODATRISTAT: TPH2 (inhibitor; GuideToPharmacology); TPH1 (inhibitor; GuideToPharmacology)
α-PROPYLDOPACETAMIDE: TPH2 (inhibitor; GuideToPharmacology); TPH1 (inhibitor; GuideToPharmacology); TH (inhibitor; GuideToPharmacology)
ANTIMETABOLITE: TPK1 (NCI); CDKN1A (NCI)
thioguanosine triphosphate: TPMT (PharmGKB)
thioguanosine diphosphate: TPMT (PharmGKB)
thioguanosine monophosphate: TPMT (PharmGKB)
S-ADENOSYLMETHIONINE: TPMT (PharmGKB)
CERLIPONASE ALFA: TPP1 (FDA, PharmGKB, TTD)
PEPTIDE 4 [PMID: 18294843]: TPP2 (inhibitor; GuideToPharmacology)
EXAMPLE 8 [WO1999033801A1]: TPP2 (inhibitor; GuideToPharmacology)
VASCULAR DISRUPTING AGENT BNC105P: TPPP (TALC)
RWJ-56423: TPSAB1 (inhibitor; GuideToPharmacology)
GABEXATE: TPSAB1 (inhibitor; GuideToPharmacology); TFF2 (TTD)
TRBC1: TRBC1 (TTD)
MAGE-A10 TCR: TRBV20OR9-2 (TTD)
NY-ESO-TCR: TRBV20OR9-2 (TTD)
IR502: TRBV20OR9-2 (TTD)
LIPOSOMAL ALPHA GALACTOSYLCERAMIDE: TRBV20OR9-2 (TTD)
PRAME-TARGETING T-CELL RECEPTOR/INDUCIBLE CASPASE 9 BPX-701: TRBV20OR9-2 (TTD)
AFP TCR: TRBV20OR9-2 (TTD)
NANGIBOTIDE: TREM1 (inhibitor; ChEMBL)
AZETIRELIN: TRHR (TTD)
ROVATIRELIN: TRHR (agonist; ChEMBL); TRH (TTD)
